# C-4 methylsterol oxidase activity (GO:0000254)

Organism: Mus musculus
Source: miEAA, GO Annotations indirect mature

microRNAs (2):
- mmu-miR-181b-5p
- mmu-miR-297a-5p
